Organism: Homo sapiens
Source: miEAA, GO Annotations indirect mature

microRNAs (71):
hsa-miR-30a-3p hsa-miR-144-3p hsa-miR-5695 hsa-miR-34b-3p hsa-miR-935 hsa-miR-4781-5p hsa-miR-25-5p hsa-miR-6823-5p hsa-miR-4743-5p hsa-miR-9-5p hsa-let-7b-5p hsa-miR-4763-3p hsa-miR-519e-5p hsa-miR-335-3p hsa-miR-1909-3p hsa-miR-4755-5p hsa-miR-345-3p hsa-miR-515-5p hsa-miR-296-5p hsa-miR-5006-3p hsa-miR-30c-5p hsa-miR-23b-3p hsa-miR-519d-5p hsa-miR-4793-5p hsa-miR-139-5p
hsa-miR-627-3p hsa-miR-30e-5p hsa-miR-30a-5p hsa-miR-10b-5p hsa-miR-4313 hsa-miR-129-5p hsa-miR-200b-3p hsa-miR-3180-3p hsa-miR-211-5p hsa-miR-5088-3p hsa-miR-1207-5p hsa-miR-130a-3p hsa-miR-6722-3p hsa-miR-342-5p hsa-miR-125a-5p hsa-miR-146a-5p hsa-miR-34c-5p hsa-miR-1203 hsa-miR-410-3p hsa-miR-34a-5p hsa-miR-1228-5p hsa-miR-181a-5p hsa-miR-24-3p hsa-miR-30d-5p hsa-miR-4533
hsa-miR-6816-5p hsa-miR-363-3p hsa-miR-1277-3p hsa-miR-3943 hsa-miR-623 hsa-miR-326 hsa-miR-5196-3p hsa-miR-200c-3p hsa-miR-6125 hsa-miR-204-5p hsa-miR-658 hsa-miR-27b-3p hsa-miR-486-3p hsa-miR-3196 hsa-miR-6721-5p hsa-miR-1225-3p hsa-miR-449a hsa-miR-101-3p hsa-miR-6761-3p hsa-miR-3180 hsa-miR-30b-5p

microRNA set: cardiac atrium morphogenesis (GO:0003209)
